Relations of Homo sapiens PUS7L in curated interaction databases, through Pathway Commons

PUS7L interacts with APP (BioGRID) [PMID 21832049]; ARIH1 (IntAct/BioGRID) [PMID 27565346, 28514442, 33961781]; DPH6 (BioGRID) [PMID 35831314]; EPS8L2 (BioGRID) [PMID 33961781]; GAK (IntAct/BioGRID) [PMID 26496610]; PRPS2 (BioGRID) [PMID 33961781]; PTGES3 (BioGRID) [PMID 33961781]; STAT5B (IntAct/BioGRID) [PMID 26496610]; TP53 (BioGRID) [PMID 32807901]; TRIM27 (IntAct/BioGRID) [PMID 25416956, 31515488, 32296183]; TRIM41 (IntAct/BioGRID) [PMID 25416956]; UBC (BioGRID) [PMID 23314748].